Gene list: Night blindness congenital stationary
Species: Homo sapiens
Database: Enrichr library Rare Diseases AutoRIF ARCHS4 Predictions
Set type: genes associated with a disease
Resource: https://amp.pharm.mssm.edu/geneshot/

Genes (200):
DNAJC6, LGI3, MAPK8IP2, UNC13C, SCD5, GRIN1, SPATA6L, MCF2L2, FAIM2, ADCY1, RUNDC3A, SLC8A2, GRIN2A, NRXN2, ST8SIA5, UNC13A, MAP1A, VPS53, SULT4A1, PPP2R2B, CHD5, ATP2B2, LHFPL5, STX1B, KSR2,
TYR, CAMK2A, CAMK2N1, RLBP1, IMPG1, CCDC122, MRTFB, NCAM1, PSD, CDKL5, TMEM59L, DTNA, LSAMP, GABBR2, KIF5A, SRD5A1, SLC12A5, HIPK2, CACNB4, SLC45A2, SYN2, SNAP25, RAB6B, KCNJ9, CPLX2,
GABRA1, DLG4, SLC24A5, DYNC1I1, SLC6A17, ARHGEF4, MAP2, ADAMTSL3, APLP1, TMEM130, UNC80, LONRF2, ABCB5, RAB3A, RBFOX3, HTN1, ATP1A3, CADM3, STXBP1, TMEM151B, B3GAT1, KCNT1, SPTBN4, FGF13, ARHGEF9,
EPB41L1, SYT1, ARNT2, ARHGAP21, TSPAN7, CDK5R2, PREPL, AKAP6, RILPL1, DNM1, RIMS3, GNAT1, SNAP91, DISP2, SEPTIN4, TPPP, ZNF704, DPP6, CNTN1, PALM, ACSL6, SORT1, FBXO15, ABAT, MAPK8IP1,
SLC17A7, CFAP69, FAM228B, KCNC1, PGBD5, AK5, MAST1, TTC7B, SCN2B, APBA1, DLG2, RPH3A, MLANA, TYRO3, ATP6V0A1, RPAP2, PEX5L, SVOP, RP11-455G16.1, TULP4, AP002962.1, OLA1P3, PNMA2, HCN1, MAGI2,
CAMK2B, SRCIN1, CLASP2, KIF1A, NFASC, DLGAP1, MTURN, ATP1B2, ASPA, PRRT2, KIF3C, ZNF471, PMEL, MYORG, TMOD2, MYT1L, BRSK1, OLFM1, PPP2R2C, FMN1, CACNA1B, CHN1, NAPB, ZC3H11D, PCLO,
SV2B, ANK2, KCNA2, SCN3B, FRK, RPS6KL1, SCAMP5, NDRG4, CLIP3, ASPNAT, ATCAY, GNAO1, GALNT17, AGAP1, RAPGEF4, BSN, WTIP, DOCK3, INTU, ZNF365, CREG2, PSD3, TTLL7, RGR, RASGRF1,
ATP2B3, SLC22A17, KCNV1, DIRAS2, MAPT, SEPTIN3, SCN2A, KCNC2, SYT11, GPR143, KALRN, AP3B2, MITF, KIF1B, MCF2L, SLC1A2, CADPS, ANKS1B, VSNL1, FRRS1L, MYO5A, IDS, SCN8A, TYRP1, PNMA8B
